# hsa-miR-337-3p

Organism: Homo sapiens
Source: ENCORI (starBase), predicted sites supported by Argonaute CLIP-seq

Targets (755):
CMPK2, KMT2C, ANP32E, DCAF8, FRMD6, ARHGAP29, ATPAF1, JMJD1C, AP1G1, CMPK1, ATP5MF, TRAK2, GLRX5, MYO1C, RBFOX2, LATS2, PDGFB, CHIC1, RAB22A, TENT4B, MOCS3, SCRN1, CENPQ, TET3, ALCAM,
SPTBN1, RIMKLB, CAMSAP2, TMCC1, FOXO3, LIPA, RABGAP1, ANLN, FUBP1, PCDH18, TMTC3, TNFRSF10D, STAM, AL139011.2, PRMT2IP, KAT6B, PRKDC, TMX2, SCP2, P4HA1, CRIM1, ABCC10, BCL11A, GGCT, GOLGA3,
LNPK, GOLM1, FADS1, EPB41, GRIN1, POGK, ASB1, FGF1, STOX2, FAT1, NPM1, VAPB, TOMM20, FAHD1, INSIG1, NEMF, THUMPD1, HELZ, TRAPPC2, RAPGEF6, BCL2, GRIK2, MEIS2, SPCS2, UBR1,
NEDD4, AL096711.2, PDCD2, ARL6IP5, TSPAN9, DDA1, TRIM36, AK2, KANSL3, TMEM245, ERCC6L2, ZDHHC21, PRRC2C, IGFBP5, ANXA1, SMS, SLC23A2, PMEPA1, MINDY2, VMA21, RNF114, EXOC5, MYLIP, CSRNP2, CGN,
RNMT, GABRA1, ATP9A, CACUL1, CHORDC1, GRIA3, FRK, KPNA4, AC068946.2, TAF9B, BAP1, SZRD1, SURF4, LUZP1, LPP, GATD1, TBL1XR1, ZFAND5, FKBP1A, TRAK1, PDE5A, KATNAL1, GPD1L, WASF1, C1GALT1C1,
VPS26C, BLTP3A, ENSA, AMOTL1, MIDEAS, DCK, NEBL, TSLIG3B, RAPGEF5, PNMA2, MTTP, INTS2, UBE2K, NKTR, NBR1, SKP2, ENAH, CHSY1, CREBRF, SAMSN1, PDLIM5, MYLK, AZIN1, HEPACAM, MMGT1,
NGRN, SUV39H2, PHF20, RBAK, AFF4, DNAJC6, MIB1, RIMOC1, PALS1, FGF5, CHL1, DNAJC10, MCU, SLC31A1, NRN1, CEBPD, C4orf46, TAOK1, PTPRJ, RRP1B, RNASEH2C, PDE8A, HLF, IKBKE, TYW5,
ARL4A, FBXO22, SNX16, LRP6, STYX, ADARB1, ZNF445, EI24, FAR1, HSPA13, GRPEL1, PODXL, PDPK1, FRS2, SC5D, PLCXD3, ZRANB1, SH3GL1, BPNT2, MOSPD1, DSP, RGMB, ZC3H14, TGFBR1, ZNF548,
RFK, GRIN2B, PLPBP, CELSR2, ABCD3, MECOM, FNBP1L, PLEKHO2, CNN3, CAP1, SPTLC1, PDE4DIP, OCRL, NRIP1, TYW3, SLC39A10, ACVR1, SLC26A2, ATP7B, PTPRS, NDRG1, ZNF2, SLC7A14, SEPTIN11, DHCR24,
CYB5D1, SCOC, CDC25A, DSCC1, PTPRK, ACSL3, TRPM7, BACH1, TBC1D10B, ZNF148, IPO8, QKI, POU2F1, CHST7, SESN3, AREL1, RC3H2, GIT1, VCF1, PDGFC, SCML1, STX2, SYS1, ERO1A, ORMDL3,
SMC1A, AICDA, ZNF529, ZDHHC23, DDN, MATCAP2, LBR, IQGAP1, RHOU, FRMPD4, ACBD5, ATG14, CYP26B1, COL5A1, AKAP11, ENHO, NIBAN1, ELF1, BHLHE40, ZNF181, RABEP1, RLIG1, STAM2, NFIB, PVR,
YME1L1, ANKRD50, TGFBR2, PCMT1, KCNK1, BMPR2, PHLPP2, ZFHX4, APPL1, AGO1, UBE2E1, CASD1, SNAI2, PSMA4, PIP4K2A, NUP160, GPD2, GFPT1, ZNF146, HMGB3, DDI2, YOD1, ZBTB8A, ETNK1, C5orf24,
SPRED2, PTP4A1, EIF4E, NUP210, ADGRL4, KMT2A, ALDOC, LOX, BTG1, POFUT1, PRR12, KLHL9, MEGF9, RCAN2, KLHL42, ESM1, STX6, CHRAC1, SERTAD2, MRPL57, CAPNS1, ASAH1, C18orf32, CDV3, LRRC58,
SOX5, PLAGL2, CEP170, JPH4, MRPL30, SINHCAF, CCDC6, TXNIP, TP53BP2, CDC123, SATB1, DPY19L1, ATG12, FLRT2, GINS3, KIF26A, ZNF624, PNPO, KIF5B, FPGT, CYFIP2, CA2, ANKRD52, ZNF260, RPS6KC1,
CHML, RFC1, LMBRD2, HSPG2, FLVCR1, RDH11, SLC16A1, SLC35B4, KLHL28, TRAM2, BRWD1, SCML2, SYNCRIP, AC008695.1, NAA50, ARVCF, CCDC127, CREBBP, KCTD3, ZNF704, HSPB7, PDSS2, PSMD10, UBXN7, BCL10,
SLC30A1, MYRF, FURIN, PKD2, JPT2, MSANTD4, ZNF460, BMF, PUM1, C6orf120, LMO3, PDZD8, BAZ2A, POLR3D, MAPK9, AGO2, ZC3HAV1, ZBTB18, ANKS1B, PURB, RAB33B, MED1, LIG4, CD164, AL135905.2,
MET, ZNF91, ELMOD2, NIPSNAP3A, EFR3A, TRMT61A, PSKH1, NECTIN2, CREBZF, RNF146, MED13L, FBXW2, PPP1CB, CD59, HMGA2, ATP11A, FXR1, FN1, SUN1, COL4A1, MMADHC, KLHL5, MFN1, CLCN6, C1QL3,
SSH2, ADCY9, TNKS, C1orf198, ZNF362, RIDA, ITGB8, H2AZ2, MEF2C, COX7A2L, ZC3H4, ASAP1, DIPK2A, ZNF507, MME, CDC42SE1, KLF12, VLDLR, ITGAV, PANK3, SCARB2, PCGF5, WDR26, THEM4, MSRB3,
SPRED1, KIFBP, RNF11, SAV1, TUBGCP4, ARF6, THAP12, CBX5, RASAL2, SLC35F5, OSBPL8, ZNF302, EDC3, KIAA0408, RBBP9, NFAT5, PPIL1, DNAJC5, VIM, MAPK14, ARHGAP35, PCOLCE2, TGS1, CDC73, ZNF680,
LETM1, ZNF12, LIPG, AL355312.5, EIF2AK2, DBNL, VOPP1, XIAP, EDEM3, USP8, AL121758.1, ACSL1, CASP3, DGKI, CPOX, SRXN1, NDEL1, ZMIZ1, OTULIN, JOSD1, PNISR, GFOD1, TMEM106B, PLEKHA1, ALYREF,
STEAP2, ARHGAP32, SFXN3, CAMK1D, DYNLT3, SLC7A6, BAG3, KIAA0930, LNPEP, NAA16, VPS41, ADH5, SERINC3, FAM20B, UBXN2B, STARD7, RPL13A, PRPF38B, SEC61A1, YTHDF2, TANC1, CDS1, TTL, HEBP1, CTDSPL,
PBX3, ANTXR1, SLC6A6, GNB4, PUS7L, ZNF622, SCD, FSBP, ONECUT2, RPS6KA3, ZDHHC22, ZDHHC18, MLEC, BNIP3L, PARD6B, RNF24, SP1, HNRNPH1, CFAP97, FIGN, PTPN3, HNRNPR, OGT, CPNE8, SYT13,
YWHAG, GMFB, BAALC, GMEB1, MAPK6, TENT5C, PITHD1, RAD54B, CDC14A, APP, PTGES3, PTGFRN, LEPROT, VPS13D, LITAF, STAT3, E2F5, CRLF3, SLC1A1, IGFBP3, GPM6B, PIK3CB, SCAF11, AC013717.1, OPA1,
DNAJB12, UAP1, EIF3J, RMDN3, SUMF1, AURKA, SAP18, DDX3Y, SREK1, RPL17-C18orf32, RBM41, AGL, PGRMC1, PER2, MYL12A, HOPX, CPEB3, AGO3, ZNF107, MBNL2, AP1AR, GID8, BTLA, SECISBP2L, TSPAN3,
WDR82, CAPN15, UBAP2L, DNMT3A, AASDHPPT, SART3, TARDBP, ZFY, IPO9, SRSF4, CTBP2, SLC35E1, COL5A2, CCDC47, REPS2, CCNC, SLC25A36, LIN7C, TMEM248, TENT5A, LARP4, TNPO1, C22orf39, PDK1, PALM2AKAP2,
CAPZA1, BAG4, KIF1B, FUT9, YY1AP1, SRP14, RPRD2, SPECC1, TMEM68, JRK, ZFP30, COMMD10, CAMTA2, OGDH, ADAM22, AC091167.2, TMED7, ADAMTS1, RPS6KB1, HNRNPA3, ZBED4, AIDA, LHFPL2, HIF1AN, MIER1,
EEA1, MOB1B, PIK3C2B, PTEN, PIK3CA, POLR1B, ELK4, CAVIN2, ST6GAL1, RCBTB1, C18orf21, STK38L, ZMAT3, PLP2, XRN1, FRAT2, AC015813.2, SLC7A5, ETF1, MAPKAPK2, ZCCHC2, ATG9A, SLC60A2, NDFIP2, ZNF268,
RNF7, TMED10, SH3BGRL2, RELL1, INIP, HNRNPA2B1, EIF4ENIF1, SPOP, SLC25A24, CLIC4, RGS5, KIF1C, SNRPD1, RAD21, SERBP1, MBP, KRAS, UBE2C, PPM1B, SMARCD1, PHLDB2, CHD2, PIM1, MARCKS, ZNF292,
SFPQ, NR2F2, OSBP, RBM39, GABRA4, ZBTB39, FJX1, STAT2, THBS1, PRKAA1, LRP11, WASL, CPD, RBM25, HNRNPH2, ABHD17C, APPBP2, SLC38A1, PRPS2, SAR1A, MYO1B, MIER3, DDX3X, STIM1, TET2,
SBNO1, TEAD1, STX12, SORBS1, GLYR1, BZW2, EIF4EBP2, RNF144B, NFATC3, GDA, ZHX1, FAM76B, DR1, MSL2, GLYCTK, TFRC, GRPEL2, NIPA1, AKAP5, ACVR1B, CHP1, SNX5, SRSF1, GDAP1, SNRK,
TTYH3, DNAJB6, COIL, NSUN2, SUZ12
